PMC10244346-41421 2023 543 MOESM1 ESM.pdf-7-LEF1 LEF1
Homo sapiens, Enrichr library Rummagene transcription factors

Study: PMC10244346
Set type: gene sets mined from supplementary tables of open-access papers
Resource: https://rummagene.com/

Genes (14):
CER1 EOMES GSC FOXF1 HHEX MSGN1 HES7 CXCR4 AXIN2 CDX4 MESP2 MESP1 LHX1 TBX6
